voltage-gated calcium channel activity
Bos taurus, Gene Ontology annotations

Enables the transmembrane transfer of a calcium ion by a voltage-gated channel. A voltage-gated channel is a channel whose open state is dependent on the voltage across the membrane in which it is embedded.

Identifier: GO:0005245
Synonyms: depolarization-activated voltage gated calcium channel activity; depolarization-activated voltage-gated calcium channel; depolarization-activated voltage-gated calcium channel activity; voltage gated calcium channel activity; voltage-dependent calcium channel activity; voltage-gated calcium ion channel activity
Parent terms: is a calcium channel activity; is a voltage-gated monoatomic cation channel activity
Child terms with annotated genes: high voltage-gated calcium channel activity (8); low voltage-gated calcium channel activity (1); voltage-gated calcium channel activity involved in cardiac muscle cell action potential (2); voltage-gated calcium channel activity involved in regulation of cytosolic calcium levels (2)
Aspect: molecular function
Evidence codes: IBA biological aspect of ancestor; IEA electronic annotation; ISS sequence or structural similarity

Genes annotated directly (4):
- OPRM1 (opioid receptor mu 1): enables, ISS
- NCS1 (neuronal calcium sensor 1): enables, ISS
- CACNA2D1 (calcium voltage-gated channel auxiliary subunit alpha2delta 1): contributes to, IEA
- CACNG4 (calcium voltage-gated channel auxiliary subunit gamma 4): contributes to, IEA | enables, IEA; IBA

Genes annotated directly: enables, IBA (7):
CACNG3, CACNG8, PKD2, CACHD1, CACNG7, CACNA2D3, CACNG5

Genes annotated directly: enables, IEA (21):
CACNA1A, CATSPER2, CACNA1C, GRM7, CACNA1E, TMC1, CACNA1D, CACNB1, CACNB2, CACNB3, CACNA1G, TPCN2, CACNA1B, CALHM1, CACNG1, CACNA1F, CACNG2, CACNB4, CACNA1I, RYR1, CACNA1S

Genes annotated directly: enables, IBA; IEA (4):
- CATSPER3 (cation channel sperm associated 3)
- TMC2 (transmembrane channel like 2)
- CATSPER1 (cation channel sperm associated 1)
- CATSPER4 (cation channel sperm associated 4)

Complexes and other annotated entities (1):
- Cav1.2 voltage-gated calcium channel complex, CACNA2D1-CACNB2 variant: enables, ISS

Further genes annotated to more specific terms (1):
TSPOAP1
